Disease: Carey-Fineman-Ziter syndrome
Species: Danio rerio
Database: Alliance of Genome Resources disease annotations
Description: A syndrome characterized by hypotonia, Moebius sequence (bilateral congenital facial palsy with impairment of ocular abduction), Pierre Robin complex (micrognathia, glossoptosis, and high-arched or cleft palate), delayed motor milestones, and failure to thrive.
Identifier: DOID:0080194
Synonyms: Congenital nonprogressive myopathy with Moebius and Robin sequence; congenital nonprogressive myopathy with Moebius and Robin sequences; congenital nonprogressive myopathy with Moebius sequence and Robin sequence; Moebius sequence, Robin complex, and hypotonia
Parent terms: is a muscular disease; is a Moebius syndrome; is a Weissenbacher-Zweymuller syndrome
Child terms with annotated genes: Carey-Fineman-Ziter syndrome 1 (1)
Evidence codes: TAS traceable author statement

Associated genes (1):
- mymk (myomaker, myoblast fusion factor): implicated, TAS (cl201) PMID:28681861
